# hypomyelinating leukodystrophy 23

Organism: Xenopus laevis
Source: Alliance of Genome Resources disease annotations
Evidence codes: IEA electronic annotation

A hypomyelinating leukodystrophy characterized by ataxia, deafness, liver dysfunction, and dilated cardiomyopathy that has material basis in homozygous mutation in the RNF220 gene on chromosome 1p34. This disease results in death in the first or second decade of life.

Associated genes (2):
- rnf220.L (ring finger protein 220, gene 1 L homeolog): implicated via orthology, IEA based on RNF220 (Hsa)
- rnf220.S (ring finger protein 220, gene 1 S homeolog): implicated via orthology, IEA based on RNF220 (Hsa)

Identifier: DOID:0070397
Synonyms: HLD23; Hypomyelinating Leukodystrophy 23 with Ataxia, Deafness, Liver Dysfunction, and Dilated Cardiomyopathy
Parent terms: is a autosomal recessive disease; is a hypomyelinating leukodystrophy
